Gene list: cftr
Organism: Homo sapiens
Source: Harmonizome dataset GeneRIF Biological Term Annotations
Set type: biological term
Association: gene-biological term associations from literature-supported statements describing functions of genes
Measurement: association by literature curation
cystic fibrosis transmembrane conductance regulator (ATP-binding cassette sub-family C, member 7). This gene encodes a member of the ATP-binding cassette (ABC) transporter superfamily. ABC proteins transport various molecules across extra- and intra-cellular membranes. ABC genes are divided into seven distinct subfamilies (ABC1, MDR/TAP, MRP, ALD, OABP, GCN20, White). This protein is a member of the MRP subfamily that is involved in multi-drug resistance. The encoded protein functions as a chloride channel and controls the regulation of other transport pathways. Mutations in this gene are associated with the autosomal recessive disorders cystic fibrosis and congenital bilateral aplasia of the vas deferens. Alternatively spliced transcript variants have been described, many of which result from mutations in this gene. [provided by RefSeq, Jul 2008] (NCBI Entrez Gene Database, 1080)

Genes (169):
ABCB1, ABCG2, ADCY10, ADD1, ADK, ADORA2A, ADRB2, ADRB3, AFDN, AHCYL1, AHSA1, ANO1, ANXA2, ANXA5, AQP3, AQP9, ASIC1, ASIC3, ATP1A1, BCAP31, CALR, CALU, CAPN1, CAV1, CBL,
CCL5, CDX2, CFTR, CHD6, CHRM3, CHRNA7, CLCA1, CLCN3, CLIC1, COMMD1, CSNK2A1, CTCF, CTRC, CXCL8, DAB2, DERL1, DNAJB12, DNAJB6, DNAJC5, EGFR, ELF2, EZR, FKBP8, FLNA, FOXA1,
FOXA2, GCLC, GJA5, GJA8, GJB1, GJC1, GNAS, GOPC, GPBAR1, GRM1, HDAC2, HDAC7, HNF1A, HSP90AA1, HSPA1A, HSPA8, HSPB1, HSPBP1, HSPH1, IL17A, IL18, IL1B, IL33, IL4, JUN,
KRT18, KRT8, LMTK2, MARCHF2, MAST2, MIR101-1, MIR138-1, MIR144, MIR145, MIR193B, MIR223, MIR494, MSN, MUC1, MUC17, MUC4, MYO5B, MYO6, NEDD4L, NFE2L2, NFKB1, NHERF1, NME1, NR3C1, ORAI1,
PBX1, PDZK1, PIKFYVE, PLAU, PPA1, PPARG, PPP2R1B, PPP2R2A, PRKAA1, PRKAA2, PRKACA, PRKCB, PRKCE, PRSS1, PTGER4, PTGS2, RAB11A, RAB11B, RAB27A, RACK1, RDX, RHOQ, RNF185, RNF5, S100A10,
SCNN1A, SCNN1B, SCNN1G, SERPINA1, SGK1, SHANK2, SLC26A3, SLC26A4, SLC26A8, SLC26A9, SLC29A1, SLC29A2, SLC4A4, SLC9A3, SP1, SP3, SPINK1, SRSF4, ST13, STK39, STUB1, STX16, STX1A, STX3, STX6,
STX7, STX8, SYK, TGFB1, TGM2, TIA1, TLR4, TNFRSF11B, TRPC6, USP10, VAMP8, VCP, VEGFA, VIP, VIPR1, VTI1B, WNK1, WNK4, YWHAB
